Gene set: Abnormal Spermatocyte Morphology MP:0006379
Species: Mus musculus
Database: Enrichr library MGI Mammalian Phenotype Level 4 2024
Set type: genes associated with a phenotype
Resource: http://www.informatics.jax.org/

Genes (74):
Adad2, Agpat1, Akap9, Asz1, Atm, Bglap, Brdt, Brme1, Bsg, CCDC169-SOHLH2, Ccnb1ip1, Cdkn2a, Cep63, Clcn2, Csnk2a2, Cul4a, Dazap1, Ddx4, Dhh, Dmc1, Dmrtc2, Dnaja1, Ehd1, Etv5, Ewsr1,
Fancd2, Fkbp6, Gja1, Gkap1, Gmcl1, Gnrhr, Gorasp2, Gpat2, Hsf2bp, Hspa4, Iho1, Kash5, Kpna6, Lancl1, Limk2, Lpin1, Mael, Map2, Mei4, Mov10l1, Mybl1, Orai1, Pafah1b2, Piwil2, Piwil4,
Plekha1, Psme4, Rad51c, Ranbp9, Rec114, Rnf138, Rnf8, Sgpl1, Sirt1, Slc25a31, Sox30, Spata22, Spdya, Sun1, Sycp3, Tafazzin, Tdrd1, Tdrd5, Tdrd9, Tesmin, Tex14, Ube2b, Usp1, Zfp541
